Organism: Homo sapiens
Source: Enrichr library PheWeb 2019
Set type: genes mapped to variants associated with a trait
Resource: http://pheweb.sph.umich.edu/

Genes (14):
BOD1, CACNA1H, CCDC179, CDH4, EP400, FHL2, KAT14, KBTBD12, PAPPA, PARD3, PPA2, RGS12, RNF144B, SEMA3E

Gene list: Unspecified diffuse connective tissue disease
